Organism: Homo sapiens
Source: Harmonizome dataset GO Biological Process Annotations
Set type: biological process
Association: gene-biological process associations from curated gene annotations
Measurement: association by literature curation

Genes (22):
ADD1 BAX BCL2 CD7 COL14A1 CORO1A CSF1 F2R FH GATA2 GIGYF2 IL20RB IL7 ILDR2 KLHL10 LIPA P2RX7 PRDM14 RPA1 SASH3 TEX15 VPS54

Set: homeostasis of number of cells within a tissue
Any biological process involved in the maintenance of the steady-state number of cells within a population of cells in a tissue. (Gene Ontology, GO_0048873)
Link: http://amigo.geneontology.org/amigo/term/GO:0048873
